B3GNT1
Homo sapiens, miEAA, NPInter mature

microRNAs (65):
hsa-miR-1-3p, hsa-miR-1229-3p, hsa-miR-124-3p, hsa-miR-1244, hsa-miR-125a-3p, hsa-miR-125b-1-3p, hsa-miR-126-3p, hsa-miR-127-3p, hsa-miR-1278, hsa-miR-1294, hsa-miR-130a-3p, hsa-miR-1324, hsa-miR-138-1-3p, hsa-miR-140-3p, hsa-miR-150-3p, hsa-miR-155-3p, hsa-miR-200b-3p, hsa-miR-200c-3p, hsa-miR-204-5p, hsa-miR-206, hsa-miR-211-5p, hsa-miR-2114-3p, hsa-miR-23a-3p, hsa-miR-23b-3p, hsa-miR-23c,
hsa-miR-24-2-5p, hsa-miR-3065-3p, hsa-miR-3126-3p, hsa-miR-3143, hsa-miR-3149, hsa-miR-3154, hsa-miR-325, hsa-miR-331-3p, hsa-miR-335-3p, hsa-miR-338-3p, hsa-miR-33a-3p, hsa-miR-363-3p, hsa-miR-369-3p, hsa-miR-374a-3p, hsa-miR-374b-3p, hsa-miR-409-3p, hsa-miR-412-3p, hsa-miR-4287, hsa-miR-429, hsa-miR-4303, hsa-miR-4307, hsa-miR-4319, hsa-miR-4324, hsa-miR-4329, hsa-miR-4458,
hsa-miR-4500, hsa-miR-452-3p, hsa-miR-466, hsa-miR-579-3p, hsa-miR-589-3p, hsa-miR-600, hsa-miR-609, hsa-miR-613, hsa-miR-630, hsa-miR-655-3p, hsa-miR-656-3p, hsa-miR-761, hsa-miR-875-3p, hsa-miR-9-3p, hsa-miR-98-5p
